ZBED2 (zinc finger BED-type containing 2)
Homo sapiens, ChEA3 tissue library, brain

Content: genes co-expressed with the factor in samples of this tissue

Co-expressed genes (300):
MYL7, KRT8, KRT18, PRR15, TGM2, ITGB6, CST6, BNC1, ACTC1, SPINT1, SLCO2A1, CDH3, HAND1, RHOXF1P1, HSPG2, EPS8L2, CLDN6, ENPEP, WNT6, CDH1, MMP9, GATA3, FLNB, LAMC2, CARD11,
PKP3, KRT19, ANXA3, LRRN4, KRT7, GABRP, HAPLN1, ANO9, KRT18P28, SLC7A5, VTCN1, MYH9, TPM1, AHNAK, AC069513.1, TINAGL1, DSP, EPAS1, OVOL1, CTAGE8, KANK4, DSG2, LAMA5, CRYBG2, JUP,
VGLL1, S100A11, LRATD2, NLRP7, LYPD6B, PIEZO1, ARSI, FN1, ARHGEF34P, GDF6, PKP2, RHOXF1P3, SACK1H, ADAMTSL4, MYL9, COL5A1, CCN4, ACTN1, JPH2, MYO1D, CDC42BPG, GRHL2, CLDN7, IGFBP3, HSD3B1,
IGF2, GJD3, PEAR1, SFN, ST14, RHOD, COL18A1, F11R, KDF1, CTB-60B18.23, PERP, RBBP8NL, SLC2A3, NPPB, CGB7, AP1M2, ESRP1, CPZ, SLC27A6, GPRC5A, ARHGEF5, FLNC, PTK7, CTB-60B18.22, PRSS8,
RHOXF1P2, FERMT1, TNFSF15, NBEAL2, COL12A1, ADGRG6, SACK1B, LCP1, MYOF, ACTN4, PTPRF, MYO1C, KRT8P18, EPCAM, SH2D4A, CAPN2, GALNT3, AMOT, TNFSF8, PRSS12, TBX3, SPINT2, CGN, MMP23A, KRTAP2-3,
COL17A1, FRMD6, PFN1, TJP2, PRAG1, CTSV, NPBWR1, KISS1, ITPR3, FBLN1, FLII, SP6, IVL, PAPPA2, WDR1, DAG1, HPGD, AFAP1L2, PPL, BCAM, PRSS22, ERRFI1, LAMB1, BCL9L, LSR,
NDST1, FURIN, MFSD6L, TNFRSF21, LASP1, ARHGAP40, GJB3, COL4A2, CNN2, STXBP2, KRT8P45, CDX2, PODXL, CAVIN1, C19orf33, DSC2, P2RY2, PERM1, CDC50B, SDC4, CRISP3, ZYX, BAMBI, CAPN1, ITGB1,
MMP14, IQGAP1, RP11-761N21.2, FLNA, IL24, TEAD3, PXN, TLN1, FGFBP1, PLEKHN1, HMGA1, TRBC2, CCN1, EZR, CNN1, SHC1, TAGLN2, NIBAN2, DENND1C, PDLIM1, SBNO2, ADAMTS18, RRBP1, CYBA, CTAGE4,
FREM2, AREG, PGLYRP4, NECTIN2, BDKRB2, ITGA9, FIGNL2, MXRA8, LAMC1, COL4A1, LAD1, GPR87, YAP1, LAMB3, CNOT12, AMOTL2, ZNF185, SLC12A4, IRF6, S100A10, PDLIM7, FOXE3, LRRC32, KRT8P14, PALM2AKAP2,
PHLDB2, MAN1A1, MPZL1, LMNB2, RAB25, TAGLN, ARHGAP29, GATA6, LOXL2, ADAM19, MST1R, SPSB1, ANXA11, FBLIM1, FBXL21P, SLC4A2, MT1B, KLF5, NKX2-8, TCIM, CTSZ, ISYNA1, CBLC, MMP2, KLRC4-KLRK1,
EDDM3A, PRSS23, NFKB2, NHSL3, PXDN, CREB3L2, F2RL1, KLF6, VASP, TRPA1, ARID3A, EHD2, TPM4, ANKRD1, EPSTI1, POGLUT3, ERVV-2, BHLHA15, EIF4G1, SLC7A2, EPHB4, MFAP5, RAD23B, P4HB, GRB7,
GATA2, GALNT2, AGRN, RBPMS, EMILIN2, MARVELD1, TRIP10, FSTL1, TRIM55, MXRA5, CGB8, MME, LTB, GPAA1P1, XXBAC-BPG246D15.9, WDR86, MYADM, RPS2P5, PLAU, ANKRD63, ELF4, TBC1D1, TNF, CREB3L1, HDLBP
